cardiolipin synthase activity
Escherichia coli K-12, Gene Ontology annotations

Catalysis of the reaction: phosphatidylglycerol + phosphatidylglycerol = diphosphatidylglycerol (cardiolipin) + glycerol.

Identifier: GO:0008808
Synonyms: diphosphatidylglycerol synthase activity
Parent terms: is a phosphatidyltransferase activity
Aspect: molecular function
Evidence codes: IBA biological aspect of ancestor; IDA direct assay; IEA electronic annotation

Genes annotated directly (3):
- clsA (cardiolipin synthase A): enables, IDA PMID:1663113; IDA PMID:7918616; IEA; IBA
- clsC (cardiolipin synthase C): enables, IBA
- clsB (cardiolipin synthase B): enables, IDA PMID:10634942; IDA PMID:27760827; IEA; IBA
